Organism: Macaca mulatta
Source: Gene Ontology annotations
Aspect: biological process
Evidence codes: IEA electronic annotation

Genes annotated directly: involved in, IEA (4):
MYH9, EMP2, SOX18, CDH5

Further genes annotated to more specific terms (17):
- ADTRP (androgen dependent TFPI regulating protein)
- AKT1 (AKT serine/threonine kinase 1)
- CLEC14A (C-type lectin domain containing 14A)
- EFNB2 (ephrin B2)
- EGR3 (early growth response 3)
- EHD4 (EH domain containing 4)
- EPHB4 (EPH receptor B4)
- GPLD1 (glycosylphosphatidylinositol specific phospholipase D1)
- GREM1 (gremlin 1, DAN family BMP antagonist)
- MIA3 (MIA SH3 domain ER export factor 3)
- MICALL1 (MICAL like 1)
- NR4A1 (nuclear receptor subfamily 4 group A member 1)
- PIK3R3 (phosphoinositide-3-kinase regulatory subunit 3)
- ROBO1 (roundabout guidance receptor 1)
- SLIT2 (slit guidance ligand 2)
- SRF (serum response factor)
- VEGFA (vascular endothelial growth factor A)

GO term: blood vessel endothelial cell migration
The orderly movement of an endothelial cell into the extracellular matrix in order to form new blood vessels during angiogenesis.
Identifier: GO:0043534
Parent terms: is a endothelial cell migration
Child terms with annotated genes: cell migration involved in sprouting angiogenesis (18)
